GO term: regulation of axonogenesis
Species: Canis lupus familiaris
Database: Gene Ontology annotations
Description: Any process that modulates the frequency, rate or extent of axonogenesis, the generation of an axon, the long process of a neuron.
Identifier: GO:0050770
Parent terms: is a regulation of neuron projection development; is a regulation of anatomical structure morphogenesis
Regulates: regulates axonogenesis
Child terms with annotated genes: regulation of collateral sprouting (5); negative regulation of axonogenesis (13); positive regulation of axonogenesis (23)
Aspect: biological process
Evidence codes: IBA biological aspect of ancestor; IEA electronic annotation; ISS sequence or structural similarity

Genes annotated directly (4):
- TIAM2 (TIAM Rac1 associated GEF 2): involved in, IBA
- RUFY3 (RUN and FYVE domain containing 3): involved in, IBA; IEA
- A0A8I3PNN9: involved in, IBA
- ARHGAP35 (Rho GTPase activating protein 35): involved in, ISS; IBA; IEA

Genes annotated directly: involved in, IEA (7):
- BRSK1 (BR serine/threonine kinase 1)
- EPHA4 (EPH receptor A4)
- EPHB3 (EPH receptor B3)
- LRRC4C (leucine rich repeat containing 4C)
- MARK2 (microtubule affinity regulating kinase 2)
- PLXNA3 (plexin A3)
- SLIT2 (slit guidance ligand 2)

Further genes annotated to more specific terms (36):
- BDNF (brain derived neurotrophic factor)
- BMPR2 (bone morphogenetic protein receptor type 2)
- CDKL3 (cyclin dependent kinase like 3)
- CDKL5 (cyclin dependent kinase like 5)
- CHODL (chondrolectin)
- DBNL (drebrin like)
- DIP2B (disco interacting protein 2 homolog B)
- DSCAM (DS cell adhesion molecule)
- EFNB3 (ephrin B3)
- EPHA7 (EPH receptor A7)
- GDI1 (GDP dissociation inhibitor 1)
- ISLR (immunoglobulin superfamily containing leucine rich repeat)
- ISLR2 (immunoglobulin superfamily containing leucine rich repeat 2)
- LRP4 (LDL receptor related protein 4)
- MAP2 (microtubule associated protein 2)
- MAP3K13 (mitogen-activated protein kinase kinase kinase 13)
- MAP6 (microtubule associated protein 6)
- MT-III (transcription initiation factor TFIID subunit 4)
- PLXNB1 (plexin B1)
- PLXNB2 (plexin B2)
- PLXNB3 (plexin B3)
- PLXNC1 (plexin C1)
- PLXND1 (plexin D1)
- POU4F2 (POU class 4 homeobox 2)
- PTPRS (protein tyrosine phosphatase receptor type S)
- RTN4 (reticulon 4)
- SEMA3G (semaphorin 3G)
- SEMA4D (semaphorin 4D)
- SEMA7A (semaphorin 7A)
- SHOX2 (SHOX homeobox 2)
- TRPV2 (transient receptor potential cation channel subfamily V member 2)
- TWF2 (twinfilin actin binding protein 2)
- ULK1 (unc-51 like autophagy activating kinase 1)
- ULK2 (unc-51 like autophagy activating kinase 2)
- VIM (vimentin)
- ZFYVE27 (zinc finger FYVE-type containing 27)
